Organism: Homo sapiens
Source: Gene Ontology annotations
Aspect: biological process
Evidence codes: IEA electronic annotation

Genes annotated directly (1):
- SPINK5 (serine peptidase inhibitor Kazal type 5): involved in, IEA

GO term: negative regulation of antibacterial peptide production
Any process that stops, prevents, or reduces the frequency, rate, or extent of antibacterial peptide production.
Identifier: GO:0002787
Synonyms: down regulation of antibacterial peptide production; down-regulation of antibacterial peptide production; downregulation of antibacterial peptide production
Parent terms: is a negative regulation of antimicrobial peptide production; is a regulation of antibacterial peptide production; is a negative regulation of defense response to bacterium
Regulates: negatively regulates antibacterial peptide production
Child terms with annotated genes: negative regulation of antibacterial peptide biosynthetic process (1)
